Organism: Mus musculus
Source: Gene Ontology annotations
Aspect: cellular component
Evidence codes: IBA biological aspect of ancestor

Genes annotated directly: part of, IBA (5):
Lsm3 Lsm7 Lsm2 Lsm5 Lsm1

GO term: Lsm1-7-Pat1 complex
A conserved, heteroheptameric, cytoplasmic protein complex composed of Lsm1, Lsm2, Lsm3, Lsm4, Lsm5, Lsm6, Lsm7, and Pat1, or orthologs thereof, that shows a strong binding preference for oligoadenylated RNAs over polyadenylated RNAs. May bind further associated proteins. Facilitates the deadenylation-dependent decapping of mRNA in the P-body thereby regulating mRNA decay and subsequent degradation by the 5' to 3' pathway.
Identifier: GO:1990726
Parent terms: is a Sm-like protein family complex
